# BMPR2

Organism: Homo sapiens
Source: miEAA, miRTarBase mature

microRNAs (51):
- hsa-miR-135b-5p
- hsa-miR-4716-5p
- hsa-miR-92b-3p
- hsa-miR-1304-3p
- hsa-miR-27b-3p
- hsa-miR-181d-5p
- hsa-miR-26b-5p
- hsa-miR-181b-5p
- hsa-miR-6800-3p
- hsa-miR-181a-5p
- hsa-miR-302d-5p
- hsa-miR-19b-3p
- hsa-miR-519d-3p
- hsa-miR-100-3p
- hsa-miR-20b-5p
- hsa-miR-125b-1-3p
- hsa-miR-4772-3p
- hsa-miR-21-5p
- hsa-miR-130a-3p
- hsa-miR-93-5p
- hsa-miR-135a-5p
- hsa-miR-7-5p
- hsa-miR-19a-3p
- hsa-miR-6890-3p
- hsa-miR-4693-5p
- hsa-miR-129-5p
- hsa-miR-17-5p
- hsa-miR-103a-2-5p
- hsa-miR-128-3p
- hsa-miR-452-5p
- hsa-miR-32-5p
- hsa-miR-6736-3p
- hsa-miR-100-5p
- hsa-miR-20a-5p
- hsa-miR-106b-5p
- hsa-miR-490-5p
- hsa-miR-92a-3p
- hsa-miR-153-3p
- hsa-miR-3615
- hsa-miR-215-5p
- hsa-miR-548c-3p
- hsa-miR-892c-3p
- hsa-miR-4676-3p
- hsa-miR-93-3p
- hsa-miR-181c-5p
- hsa-miR-6787-3p
- hsa-miR-192-5p
- hsa-miR-302b-5p
- hsa-miR-550b-3p
- hsa-miR-27a-3p
- hsa-miR-302c-3p
